Organism: Homo sapiens
Source: TransmiR v3, ChIP-seq

Level 1: binding at a predicted promoter (43):
- hsa-mir-10392
- hsa-mir-10396a
- hsa-mir-10398
- hsa-mir-10399
- hsa-mir-10401
- hsa-mir-1180
- hsa-mir-12119
- hsa-mir-12136
- hsa-mir-1226
- hsa-mir-1227
- hsa-mir-1271
- hsa-mir-128-1
- hsa-mir-130b
- hsa-mir-21
- hsa-mir-301b
- hsa-mir-3184
- hsa-mir-3188
- hsa-mir-3609
- hsa-mir-3648-1
- hsa-mir-3648-2
- hsa-mir-3940
- hsa-mir-4536-1
- hsa-mir-4536-2
- hsa-mir-4638
- hsa-mir-4706
- hsa-mir-4712
- hsa-mir-4716
- hsa-mir-4746
- hsa-mir-4761
- hsa-mir-4800
- hsa-mir-5004
- hsa-mir-5188
- hsa-mir-6073
- hsa-mir-6132
- hsa-mir-6504
- hsa-mir-6724-1
- hsa-mir-6724-3
- hsa-mir-6767
- hsa-mir-6789
- hsa-mir-6810
- hsa-mir-6859-1
- hsa-mir-7705
- hsa-mir-7854

Level 2: binding at a promoter supported by high-throughput data (114):
hsa-mir-5094 hsa-mir-3176 hsa-mir-1304 hsa-mir-30e hsa-mir-643 hsa-mir-6797 hsa-mir-98 hsa-mir-92a-1 hsa-mir-1306 hsa-mir-3620 hsa-mir-3618 hsa-mir-6133 hsa-mir-4781 hsa-mir-647 hsa-mir-6743 hsa-mir-664a hsa-mir-671 hsa-mir-320a hsa-mir-6766 hsa-mir-6769a hsa-mir-6806 hsa-mir-4745 hsa-mir-5587 hsa-mir-4458 hsa-mir-5009
hsa-mir-7111 hsa-mir-4467 hsa-mir-18a hsa-mir-6747 hsa-mir-579 hsa-mir-6070 hsa-mir-6853 hsa-mir-6804 hsa-mir-7110 hsa-mir-4470 hsa-mir-17 hsa-mir-148b hsa-mir-2110 hsa-mir-186 hsa-mir-5089 hsa-mir-6878 hsa-mir-6884 hsa-mir-6751 hsa-mir-548al hsa-mir-6831 hsa-mir-4707 hsa-mir-4448 hsa-mir-626 hsa-mir-22 hsa-mir-6791
hsa-mir-4498 hsa-mir-3656 hsa-let-7f-2 hsa-mir-6848 hsa-mir-5697 hsa-mir-4655 hsa-mir-6816 hsa-mir-5000 hsa-mir-20a hsa-mir-3677 hsa-mir-6758 hsa-mir-1236 hsa-mir-4721 hsa-mir-3651 hsa-mir-423 hsa-mir-30c-1 hsa-mir-638 hsa-mir-6890 hsa-mir-6803 hsa-mir-4642 hsa-mir-4677 hsa-mir-4326 hsa-mir-6852 hsa-mir-6830 hsa-mir-148a
hsa-mir-6873 hsa-mir-4644 hsa-mir-32 hsa-mir-3115 hsa-mir-3941 hsa-mir-1914 hsa-mir-6735 hsa-mir-3136 hsa-mir-3162 hsa-mir-4744 hsa-mir-1255b-2 hsa-mir-6501 hsa-mir-6889 hsa-mir-611 hsa-mir-19b-1 hsa-mir-5706 hsa-mir-3912 hsa-mir-6793 hsa-mir-6836 hsa-mir-3654 hsa-mir-877 hsa-let-7i hsa-mir-6875 hsa-mir-5090 hsa-mir-4749
hsa-mir-4523 hsa-mir-933 hsa-mir-4727 hsa-mir-6826 hsa-mir-6728 hsa-mir-940 hsa-mir-593 hsa-mir-586 hsa-mir-6802 hsa-mir-4748 hsa-mir-6834 hsa-mir-19a hsa-mir-4738 hsa-mir-4657

Transcription factor: CREB3L1 (cAMP responsive element binding protein 3 like 1)
